GO term: pseudouridine kinase activity
Species: Escherichia coli K-12
Database: Gene Ontology annotations
Description: Catalysis of the reaction: ATP + pseudouridine = ADP + 2 H+ + pseudouridine 5'-phosphate.
Identifier: GO:0050225
Parent terms: is a kinase activity; is a phosphotransferase activity, alcohol group as acceptor
Aspect: molecular function
Evidence codes: IBA biological aspect of ancestor; IDA direct assay; IEA electronic annotation

Genes annotated directly (2):
- psuK (putative pseudouridine kinase): enables, IDA PMID:18591240; IEA; IBA
- yeiI (putative sugar kinase YeiI): enables, IBA
